# mitochondrial membrane organization (GO:0007006)

Organism: Drosophila melanogaster
Source: FlyEnrichr library GO Biological Process 2018
Set type: genes annotated to a Gene Ontology biological process

Genes (13):
- Ant2 (Adenine nucleotide translocase 2)
- CG30412 (uncharacterized protein)
- CG3092 (uncharacterized protein)
- CG3776 (uncharacterized protein)
- CG9863 (uncharacterized protein)
- CLS (Cardiolipin synthase)
- Debcl (Death executioner Bcl-2)
- Pmi (Pmi)
- sesB (stress-sensitive B)
- Taz (Tafazzin)
- ttm2 (tiny tim 2)
- ttm3 (tiny tim 3)
- ttm50 (tiny tim 50)
